microRNA set: regulation of CD4-positive, alpha-beta T cell proliferation (GO:2000561)
Species: Mus musculus
Database: miEAA, GO Annotations indirect mature

microRNAs (1):
- mmu-miR-210-3p
